Organism: Homo sapiens
Source: Enrichr library Cancer Cell Line Encyclopedia
Set type: genes highly expressed in a cancer cell line relative to other lines
Resource: https://portals.broadinstitute.org/ccle/home

Genes (177):
ABCG2, ADAMTSL4, AFM, AGAP11, ANO3, APOBEC3A, ASCL2, ATP6V1B1, BBOX1, BICDL1, BTBD8, C10orf67, C1orf21, C1QTNF6, CAPN6, CARD18, CARHSP1, CCHCR1, CCK, CCL27, CDKN2B-AS1, CHP2, CLCA2, CLEC1A, COL4A5,
CPAMD8, CRCT1, CTAGE1, CYB5R1, CYP1A1, CYP1A2, DCST2, DDX53, DRD1, DSC1, DSC3, DSG1, DYNLRB2, EIF4E3, FAM9C, FBLN7, FCGR3B, FLJ43390, FOXO4, GASK1A, GBA3, GDPD2, GJA5, GLB1L3, GRAMD2A,
H2BC1, H2BC17, HES2, HES5, HLA-G, HSD3B1, HTATSF1, IL20RB, INHA, INSL4, IPMK, IRF6, IVL, JPH2, KCNJ15, KLF8, KRT1, KRT14, KRT16, KRT222, KRT24, KRT73, KRTDAP, LAMB4, LCMT1,
LHX4, LOC100506358, LOC100506431, LOC100507033, LOC100507511, LOC219347, LOC344595, LOC441869, LOC554206, LUZP2, LY6G6C, LYPD5, MAGEA8, MANBA, MAPK4, MDS2, MGAM, MICAL2, MMP28, MMRN2, MOB3C, MUC15, NAA11, NECTIN4, NEURL1,
NLRP7, NPFFR2, NPY1R, NRK, OR2B6, OR5P2, OR5P3, OSBP2, PAGE4, PAK6-AS1, PIP5K1A, PLAC4, PLAC9, PLCXD3, POU2F3, PPP1R14C, PPP4C, PPP4R3C, PRR9, PRSS27, PSCA, PSMA8, PSORS1C3, RASL11B, RMI2,
RNASE7, RNF217, RPS6KA4, S100A8, S1PR5, SACK1B, SCUBE2, SERPINB13, SERPINB4, SGIP1, SH3GLB2, SIGLEC6, SIRPB2, SLC1A6, SLC30A8, SLC47A2, SLC6A9, SNCG, SNN, SOD3, SOWAHA, SPRR1A, SPRR1B, SPRR3, SSX3,
SSX5, SYT16, SYT8, THSD7A, TINCR, TLE6, TMEM186, TMEM234, TMEM40, TNNI2, TNNT3, TPPP3, TRIM29, TRPM6, UBXN10, ULK4, UPK1B, VGLL1, VWA1, WNT10A, XAGE3, YPEL3, ZBED2, ZNF488, ZNF688,
ZNF704, ZSCAN4

Set: HT1376 URINARY TRACT
